16489042-SuppTable1b
Homo sapiens, Harmonizome dataset GeneSigDB Published Gene Signatures

Study: PMID:16489042
Link: http://genesigdb.org/genesigdb/signaturedetail.jsp?signatureId=16489042-SuppTable1b
Set type: PubMedID
Association: gene-PubMedID associations by PubMedID of publication reporting gene signature
Measurement: association by data aggregation

Genes (347):
CDC34, SOD2, RALA, SERINC1, FAM171A1, PKMYT1, TNFAIP3, ETV6, ERH, TUBA1B, CCT6A, STN1, IRS2, GAPDH, RAMP1, TMEM230, INVS, AP2M1, RPS23, COL3A1, CBX3, ZNF235, TBX2, COL7A1, TCF3,
PRSS23, MMP2, PLAU, SPANXB1, FTL, MAD2L1BP, IPO4, VASH1, PAQR5, MMP1, POSTN, XRCC6, PHC2, BASP1, FAM156A, AKR1B1, AMPD1, PLVAP, CNBP, COL1A2, PCED1B, RAP1B, RHO, SF3B2, CYP27B1,
NIPSNAP1, SAMHD1, DTNA, TGDS, FHIP1B, MAGEA12, ACTB, IER3, RBPMS, ARL17A, TCF4, CXCL6, ANAPC11, PABPC4, HTRA3, UPRT, RPS4Y1, MAN1B1, LAMA3, TCEAL8, TNFRSF1A, SEMA3C, AGRN, DHRS2, WAC,
KIFAP3, ENY2, INHA, ZNF641, CALD1, ITGB1BP1, ENO1, NME2, DAP, GALNT2, MRFAP1, DNAI2, PGS1, TMSB4X, TUBG2, DYNC1H1, P3H3, SULF2, CSRP2, GAL, LAMB3, PCID2, SDC2, MYH7, NDUFA10,
ENPP3, HRG, TAGLN, TSC22D1, PARK7, MMD, DCN, ERO1B, FN1, HSPA1A, CTSB, EBF2, CALM2, STRAP, VCAN, ADAM12, KCNQ5, NIFK, HIVEP1, GPSM3, CD14, RPS6KA2, RBP7, SEC11A, GCN1,
IGFBP7, SCARF1, CSF2, HTRA1, MRC2, NDUFV1, ITPKA, NSMAF, ACTN1, WDR13, HSD17B11, HPS4, TNFRSF1B, TIMP2, CREB3, TPM2, CAMK1, DUSP26, FGFR1, SRPX2, CELF4, CYC1, IGF1R, ALCAM, YWHAH,
CA6, FSTL1, CTSK, PLEC, ENO3, SEC61G, LUM, CSRP3, ABHD1, HSP90AA1, GPX7, UGP2, TPM1, MSX1, P4HA2, FAP, CTDSP1, NFKBIA, CAV2, SSBP4, IL6, UBTD1, FADS3, LPCAT4, DRG1,
GFRA1, SLC31A1, AGPAT2, MXRA8, TAC3, C8orf33, BIRC2, EMP3, WLS, MRPS24, EEF1G, KLF9, ACD, MRI1, CXCL8, LTBP2, SLC22A16, COMMD5, DARS1, OPN3, ARL6IP5, COL11A1, C4orf46, RPL3, THRA,
PCOLCE, LDHB, LARP6, BRAF, PTDSS1, MTDH, CD248, MGP, STEEP1, APOA1, PAG1, CTHRC1, ABCB6, RPL7, KDELR2, PSMB5, ITGB4, TTL, SNAP23, SLC2A4RG, CD99, AIMP2, HNRNPL, AEBP1, MYO10,
MATR3, PTOV1, RNASE1, C19orf53, SIVA1, SNRNP70, METTL3, TRIO, ADAMTS2, KLHL15, TCOF1, MYBPH, KLHL24, ACTA2, PDGFC, SEPHS2, PANX2, CD99L2, MUS81, CHLSN, COL5A2, NPC2, CYB5R3, GID8, PAM,
CAD, DDIT3, LRSAM1, SRM, THBS4, RAG2, NEMF, JPT1, COL5A3, FHOD3, PTPRK, SMS, FTH1, RASAL2, TCF25, SHROOM3, RARRES2, COL4A1, TGFB1, COL5A1, PPM1J, SPARC, DECR1, SERPINF1, NID2,
DDX55, COL18A1, IGHM, SERPINE1, TSPAN5, CLEC11A, LOXL1, CCN2, YBX2, SKA3, THBS2, HARS1, PRPF31, H1-0, SPATS2L, ACLY, FAM20C, COL6A1, LTAP1, TPTE, RHBDD1, GREM1, ADAMTS1, LDHA, SERPINH1,
GLE1, IGF2, FHL1, MMP26, MFAP5, IMPDH2, CALR, SPARCL1, KIF27, C1QTNF6, PYGO2, TCEAL3, KTN1, TGFBI, POFUT1, DSG2, FBXO32, MEG3, ACTA1, CCND1, CRISPLD2, COX7A1, TNC, CDX1, COL6A3,
STOML1, KLF16, YY1, MAPK1, NCOR2, LGALS1, CLTC, CDH2, PDE4A, THY1, CCL3, BIN1, EIF4A2, GLS, EML1, CMTM6, RTTN, TTC7A, PI4KA, CHCHD2, GSTO1, PCMT1
